GO0031116 positive regulation of microtubule polymerization
Mus musculus, miEAA, miRWalk GO mature

microRNAs (20):
mmu-miR-30e-5p, mmu-miR-425-5p, mmu-miR-9-5p, mmu-miR-340-5p, mmu-miR-15b-5p, mmu-miR-223-3p, mmu-miR-26a-5p, mmu-miR-322-5p, mmu-miR-19b-3p, mmu-miR-16-5p, mmu-miR-324-3p, mmu-miR-7b-5p, mmu-miR-136-5p, mmu-miR-17-5p, mmu-miR-301b-3p, mmu-miR-107-3p, mmu-miR-297a-5p, mmu-miR-503-5p, mmu-miR-103-3p, mmu-miR-195a-5p
